Organism: Homo sapiens
Source: Harmonizome dataset Pathway Commons Protein-Protein Interactions
Set type: interacting protein
Association: protein-protein associations from low-throughput or high-throughput protein-protein interaction data
Measurement: association by data aggregation

Genes (3):
BCAP31, LRIF1, RIF1

Gene set: KLK10
kallikrein-related peptidase 10. Kallikreins are a subgroup of serine proteases having diverse physiological functions. Growing evidence suggests that many kallikreins are implicated in carcinogenesis and some have potential as novel cancer and other disease biomarkers. This gene is one of the fifteen kallikrein subfamily members located in a cluster on chromosome 19. Its encoded protein is secreted and may play a role in suppression of tumorigenesis in breast and prostate cancers. Alternate splicing of this gene results in multiple transcript variants encoding the same protein. [provided by RefSeq, Jul 2008] (NCBI Entrez Gene Database, 5655)
Link: http://www.ncbi.nlm.nih.gov/gene/5655
